Organism: Drosophila melanogaster
Source: FlyEnrichr library GO Biological Process GeneRIF Predicted zscore
Set type: genes predicted for the term from their co-expression with genes already linked to it

Genes (40):
alpha-Cat Tollo mnb robo2 nkd shg chm ed Psi Utx drl Cep135 exd Su(H) fj pzg Ino80 lolal AGO1 S nmo gro jing N Btk
trn grn hh fz Eph CtBP hid emc Wnt5 Delta Notum SAK Inx3 Inx2 mav

Set: positive regulation of Wnt signaling pathway (GO:0030177)
